Gene set: Taste Perception
Species: Homo sapiens
Database: Harmonizome dataset HuGE Navigator Gene-Phenotype Associations
Set type: phenotype
Association: gene-phenotype associations by automated GWAS curation
Measurement: genetic association by text-mining

Genes (15):
- ANKK1 (ankyrin repeat and kinase domain containing 1)
- CD36 (CD36 molecule (CD36 blood group))
- DRD2 (dopamine receptor D2)
- SCNN1A (sodium channel epithelial 1 subunit alpha)
- SCNN1B (sodium channel epithelial 1 subunit beta)
- SCNN1G (sodium channel epithelial 1 subunit gamma)
- TAS1R1 (taste 1 receptor member 1)
- TAS1R3 (taste 1 receptor member 3)
- TAS2R19 (taste 2 receptor member 19)
- TAS2R3 (taste 2 receptor member 3)
- TAS2R31 (taste 2 receptor member 31)
- TAS2R38 (taste 2 receptor member 38)
- TAS2R39 (taste 2 receptor member 39)
- TAS2R46 (taste 2 receptor member 46)
- TRPV1 (transient receptor potential cation channel subfamily V member 1)
